palmitoylation
Homo sapiens, Harmonizome dataset GeneRIF Biological Term Annotations

Set type: biological term
Association: gene-biological term associations from literature-supported statements describing functions of genes
Measurement: association by literature curation

Genes (95):
ABCA1, ADORA1, ADORA2A, ADRB1, ASGR1, AVPR2, CANX, CD151, CD36, CD4, CD59, CD81, CD9, CFTR, CKAP4, CLDN14, CPD, DNAJC5, DNAJC5B, ERBIN, ESR1, F2R, F2RL1, FAS, FASN,
FYN, GAD2, GAP43, GNA14, GRID2IP, HHAT, HRAS, HTR1A, HTT, IFNAR1, IGSF8, ITGA3, ITGA6, ITGB1, ITGB4, KCNA1, LAT, LCK, LHCGR, LRP6, LYN, LYPLA1, LYPLA2, MPP1, NCAM1,
NCDN, NFAT5, NMNAT2, NOS2, NOS3, P2RX7, PDCD6, PI4K2A, PLSCR1, PORCN, PTGFRN, PTGIR, RAB11A, RAB5A, RGS16, RGS4, RGS7, SCNN1G, SFTPC, SGMS2, SHH, SLC4A1, SMPD2, SNAP23, SNAP25,
SOD1, SRC, SSTR5, STAT1, STAT2, STX7, STX8, TBC1D3, TMX1, TMX2, WIF1, WNT1, YES1, ZDHHC1, ZDHHC11, ZDHHC17, ZDHHC19, ZDHHC2, ZDHHC3, ZDHHC5
